# MYC HEPG2 HG19

Organism: Homo sapiens
Source: ChEA3, ENCODE ChIP-seq library
Content: genes bound by the factor in one ENCODE ChIP-seq experiment

Putative targets (1842):
AARS1, AARS2, ABCA5, ABCA7, ABCC3, ABCD1, ABHD11, ABHD4, ABRAXAS2, ACAD8, ACAD9, ACADSB, ACADVL, ACCS, ACKR3, ACOT8, ACP1, ACSS3, ACTG1, ACTL8, ACTR5, ACTR6, ADAM15, ADAM22, ADARB1,
ADGRG6, ADGRL2, ADH5, ADIPOR2, ADPRS, AFF1, AFF4, AFG2A, AFG3L2, AFMID, AGBL3, AGBL5, AHCYL1, AHCYL2, AKAP17A, AKAP7, AKAP8, AKAP8L, AKR1A1, ALCAM, ALDH18A1, ALDH2, ALDH4A1, ALDOA, ALG10B,
ALG5, ALG8, ALKBH2, ALKBH3, ALS2, AMN1, ANAPC13, ANAPC4, ANGPTL1, ANKEF1, ANKRD10, ANKRD16, ANKRD26, ANKRD36, ANKRD39, ANKRD40, ANKRD46, ANKS6, ANLN, ANO8, ANP32B, ANXA4, AP2M1, AP3M1, AP4B1,
APEX1, APEX2, APLN, APOB, APOC1, APOC2, APOE, APOLD1, APOM, APPBP2, APRT, AQR, AREL1, ARFGAP1, ARFIP1, ARFIP2, ARGLU1, ARHGAP11A, ARHGEF18, ARHGEF2, ARL4A, ARL5A, ARL6IP4, ARL8B, ARPC1B,
ARPC2, ARPC3, ARPC4-TTLL3, ARPP19, ARRDC3, ARSK, ARSL, ASAP3, ASB1, ASB13, ASB3, ASF1A, ASGR2, ATF6B, ATF7IP2, ATG16L1, ATG16L2, ATG2A, ATG4B, ATG7, ATL2, ATMIN, ATN1, ATP13A2, ATP23,
ATP2A2, ATP5F1D, ATP5MC3, ATP5ME, ATP5MK, ATP6V0B, ATP6V0E1, ATPAF1, ATRIP, ATXN10, AUH, AVEN, AVL9, B3GALT6, B4GALNT1, B4GALT2, B4GALT7, BABAM1, BAG4, BATF2, BAX, BBS1, BBS10, BBS9, BCAP31,
BCAS2, BCAS4, BCCIP, BCKDK, BCL2L13, BCRP2, BECN1, BET1, BET1L, BICRA, BIN3, BIRC5, BLMH, BLOC1S2, BLOC1S3, BLOC1S4, BLTP3A, BLVRB, BMPR1A, BOP1, BPNT1, BRCA2, BRD3, BRF2, BRI3BP,
BRMS1, BROX, BRPF1, BTBD2, BTC, C1RL, C4BPA, CA9, CABLES2, CALB2, CALM1, CALR3, CAMK2D, CANT1, CAPNS1, CARS1, CASP2, CASP7, CASP8, CASTOR1, CATSPER2P1, CBX1, CBX6, CC2D1B, CCAR1,
CCDC102A, CCDC121, CCDC137, CCDC180, CCDC25, CCDC51, CCDC57, CCL20, CCN1, CCND1, CCNG2, CCNK, CCT6A2P, CCT8, CCZ1, CCZ1B, CD274, CD276, CD46, CD68, CD7, CDADC1, CDC26, CDC40, CDC6,
CDCA2, CDCA3, CDCA5, CDH15, CDK16, CDK5RAP1, CDKAL1, CENPB, CENPE, CENPK, CENPM, CENPQ, CEP152, CEP162, CEP19, CEP192, CEP250, CEP350, CEP55, CEP57, CEP85, CEP89, CERCAM, CERS2, CES2,
CES3, CES4A, CFAP263, CFDP1, CGB1, CHADL, CHAMP1, CHCHD1, CHCHD2, CHCHD7, CHIC2, CHP1, CHRNA2, CHST12, CHTF8, CIAO2B, CIRSR, CISD1, CISD3, CKAP2L, CLASRP, CLCF1, CLCN4, CLCN6, CLDN12,
CLN6, CLSPN, CLUHP3, CNEP1R1, CNKSR3, CNN3, CNOT1, CNOT10, CNOT6, CNOT7, CNTLN, CNTROB, COA3, COCH, COG4, COG7, COIL, COMMD1, COMMD3, COMMD3-BMI1, COMMD4, COMMD9, COP1, COPB2, COPS2,
COPS9, COQ6, COQ9, COX11, COX16, COX7A2, COX7C, CPSF1, CPSF2, CPVL, CREB3L4, CREBBP, CREBL2, CRIP3, CRK, CRLF3, CRTAP, CRTC2, CRYZ, CSKMT, CSNK1D, CSNK1G2, CSNK2A1, CSTF2, CTDNEP1,
CTDP1, CTNNB1, CTNNBIP1, CTR9, CTU1, CTU2, CUL1, CUL2, CUL3, CUTA, CWF19L2, CYB561, CYB5R5, CYC1, CYP4V2, DAP, DBR1, DCAF5, DCBLD2, DCP1B, DCUN1D5, DDO, DDTL, DDX18, DDX23,
DDX47, DECR1, DEF8, DENND4A, DEPDC1B, DERL2, DESI1, DEXI, DFFA, DGKK, DGUOK, DHFR, DHRS1, DHRS13, DHX15, DHX40, DIAPH2, DICER1, DIS3, DKKL1, DLD, DLEU2, DLGAP1-AS1, DLST, DMAC2,
DMAP1, DMTF1, DNAAF2, DNAI4, DNAJB2, DNAJC10, DNAJC27-AS1, DNAJC28, DNAJC3, DNM1P46, DNTTIP2, DOK1, DOP1B, DPH1, DPH2, DPH6, DPM3, DQX1, DRC9, DRG2, DTD1, DTNA, DTWD2, DUS2, DUS4L,
DUSP11, DUSP12, DUSP22, DXO, DYNC1I2, DYNC2I2, DYNLL1, DYNLT2B, DYRK2, E2F1, E2F3, E4F1, EAF1, EBAG9, EBPL, ECE1, ECH1, ECHS1, ECI1, ECSIT, EDA, EDA2R, EDEM3, EEF1A1, EEF1AKMT2,
EEF2KMT, EEPD1, EFHD1, EFNA1, EIF1AX, EIF2AK3, EIF2B1, EIF2B3, EIF2B4, EIF3L, EIPR1, ELAC1, ELAVL1, ELK3, ELOA, ELOVL7, EMD, EME2, ENAH, ENGASE, ENO3, ENOX2, ENTPD3-AS1, ENTR1, ENTREP3,
ENY2, EP400P1, EPN1, ERAL1, ERCC1, ERCC5, ERCC6L2-AS1, ERGIC2, ERI2, ERMP1, ERN1, ERO1B, ERP44, ESRRA, ETF1, ETNK1, ETV3, EXD3, EXOC8, EXOSC1, EXOSC10, EXOSC6, EXOSC7, EXOSC8, EXOSC9,
EXT1, EXTL2, EZH1, F10, F2, FAABTP, FAAH, FAM110A, FAM114A1, FAM114A2, FAM117A, FAM131A, FAM156A, FAM171A2, FAM234B, FAM32A, FAM3A, FAM43B, FAM47E, FAM76A, FAM86C1P, FAM86EP, FAM8A1, FANCF, FANCL,
FASTK, FAT1, FAU, FBH1, FBRSL1, FBXL15, FBXL3, FBXL8, FBXO34, FBXO5, FBXW5, FBXW8, FCF1, FCHO2, FCSK, FDPS, FECH, FERMT1, FERMT2, FGD4, FGFBP3, FGG, FHIP2B, FHIT, FKBP15,
FKBP2, FKBP7, FKRP, FKTN, FLVCR1, FLYWCH2, FN3K, FOXA3, FOXRED2, FRMD8, FRS2, FSD1L, FTO, FUT6, FYCO1, FZD4, G2E3, G6PC3, GALK2, GALNT2, GANAB, GAREM2, GARRE1, GART, GAS2L1,
GATB, GATC, GBA1, GBA2, GCAT, GCC2, GCKR, GDF15, GET1, GET3, GFM2, GFUS, GGACT, GGNBP2, GGT5, GINS3, GIT2, GJB1, GJC2, GJC3, GK5, GLE1, GLG1, GLI4, GLT8D1,
GLYCTK, GMFB, GMNN, GNAL, GNPAT, GNPDA2, GNPTG, GNS, GOLGB1, GOLT1A, GORASP1, GOT2, GPAA1, GPC3, GPHRB, GPR160, GPR39, GPS1, GPS2, GPX4, GRINA, GRK3, GRN, GSAP, GSR,
GSTM4, GSTT2, GTF2A1, GTF2B, GTF2E1, GTF2E2, GTF2F1, GTF2H2B, GTF2IRD1, GTF2IRD2, GTF3C3, GTSE1, GUSBP4, H1-10, H1-10-AS1, H1-5, H2AC15, H2AC19, H2AC4, H2BC8, H3C14, H3C15, H3P6, H4C11, H4C2,
HACD2, HACD3, HARBI1, HARS1, HAS3, HAUS3, HAUS5, HAUS6, HAX1, HBEGF, HBS1L, HDAC7, HEATR1, HEBP2, HECTD3, HEMK1, HERC1, HERPUD2, HES1, HES4, HES6, HGSNAT, HHEX, HIBADH, HIGD2B,
HJURP, HLF, HMBS, HMGA2, HMGB2, HMGCL, HMGCS1, HMGN4, HMGXB3, HMGXB4, HMOX1, HNRNPA1, HNRNPA1L2, HNRNPA1P10, HNRNPA2B1, HNRNPH1, HNRNPLL, HNRNPM, HOMER3, HOMEZ, HPS1, HPS4, HSD17B10, HSD17B11, HSD3B7,
HSF2, HSPA4L, HUWE1, IER5L, IFI30, IFT22, IGDCC3, IGF2BP2, IGFBP1, IGSF23, IKZF3, IL12A, IL4R, ILF2, IMP4, IMPA1, IMPA2, ING2, INO80, INO80B, INO80B-WBP1, INO80C, INPP4A, INPP5B, INTS8,
INVS, IP6K2, IPO7, IPO9, IPPK, IRAG1-AS1, IRAK1BP1, IRF2, IRF9, ISCA2, ISL2, ISM1, ISM2, ISOC1, ISY1, ISY1-RAB43, ITCH, ITGB3BP, ITIH3, ITPKC, ITPR1, ITPR2, ITPRID2, ITPRIPL1, IWS1,
JAK2, JMJD1C, JMJD6, JRK, JUNB, JUND, KANK4, KAT2A, KBTBD6, KCNH4, KCNJ11, KCTD14, KCTD7, KDELR2, KDM1B, KDM3B, KDM4D, KDM6A, KHDRBS3, KIAA0513, KIAA0753, KIAA0825, KIAA2013, KIF13A, KIF15,
KIF22, KIF4A, KIF6, KLF13, KLF15, KLF3, KLHDC4, KLHL12, KLHL21, KLHL22, KLHL23, KLHL7, KMT5B, KMT5C, KPNA5, KPNA6, KPNB1, KRT19, KRT8, KTI12, KXD1, KYAT1, L3MBTL2, L3MBTL4, LACTB,
LAMC1, LAMP1, LAMTOR2, LAPTM4A, LARS2, LATS1, LATS2, LDB1, LEPROTL1, LETMD1, LHFPL5, LIN37, LIN7C, LINC00467, LINC00526, LINC00921, LIPC, LIPT2, LLPH, LMBR1, LMO4, LONP2, LONRF1, LPIN1, LRCH4,
LRGUK, LRR1, LRRC14, LRRC20, LRRC40, LRRC45, LRRC8A, LRRTM3, LRWD1, LSM14A, LSM3, LSM4, LSM5, LSM7, LTV1, LUC7L2, LUC7L3, MACF1, MACROD1, MAD2L1, MAD2L1BP, MAFK, MAGEF1, MAGEH1, MAP1LC3B,
MAP2K4, MAP3K11, MAP3K13, MAP3K20, MAP3K4, MAP4K4, MAP4K5, MAPK3, MAPK8IP2, MAPKAP1, MAPKAPK5, MAPT, MARCHF5, MARCHF8, MARK3, MASP2, MAST1, MAVS, MBD2, MCM3, MCM4, MCM5, MCPH1, MDH1, ME2,
MECR, MED15, MED28, MED29, MED6, MEGF8, METTL13, METTL22, METTL23, METTL3, METTL4, METTL9, MFAP3, MFHAS1, MFSD12, MFSD2A, MFSD8, MGAT2, MGST3, MIB2, MICAL2, MICOS10, MINK1, MIOS, MIPEP,
MIR1181, MIR1538, MIR1539, MIR212, MIR3180-5, MIR3188, MIR3196, MIR3610, MIR3917, MIR3928, MIR4522, MIR4707, MIR4738, MIR4741, MIR484, MIR564, MIRLET7I, MKKS, MKRN2, MLF2, MLH3, MLLT11, MLYCD, MMAA, MMACHC,
MND1, MNX1-AS1, MOB1B, MOB3C, MOGS, MOK, MPI, MPV17, MRE11, MRFAP1L1, MRM2, MRM3, MRPL15, MRPL18, MRPL2, MRPL22, MRPL28, MRPL36, MRPL46, MRPL51, MRPL52, MRPL9, MRPS10, MRPS15, MRPS16,
MRPS2, MRPS22, MRPS27, MRPS28, MSL2, MSMO1, MST1P2, MSTO2P, MSX1, MT1E, MTARC1, MTFR1L, MTHFD1L, MTHFR, MTMR2, MTMR6, MTOR, MTRF1, MTRR, MXD3, MXI1, MYBL1, MYBL2, MYD88, MYL6B,
MYLK-AS1, MYO18A, MYO5C, MYO7A, MYO9B, N4BP1, NAA15, NAA16, NABP2, NACC2, NAF1, NAGPA, NARF, NAT9, NBAS, NBN, NCAPH, NCEH1, NCOR1, NDC80, NDE1, NDUFA12, NDUFA3, NDUFA9, NDUFAF4,
NDUFB10, NDUFB2, NDUFB6, NDUFB7, NDUFB9, NDUFS4, NDUFS5, NECAB3, NEK2, NEMP2, NETO2, NEU3, NFATC2IP, NFE2L3, NFKBIZ, NFX1, NFYB, NGLY1, NHLRC2, NHSL1, NICN1, NINL, NKAP, NKAPP1, NKTR,
NMNAT1, NOB1, NOC3L, NOL8, NOM1, NOP10, NOP56, NPEPPS, NPLOC4, NPPC, NPRL3, NR1I3, NR5A1, NSMCE2, NSMCE4A, NSMF, NSRP1, NSUN5, NSUN6, NT5C2, NT5M, NTAQ1, NTPCR, NUCB1, NUDT13,
NUDT17, NUDT18, NUDT22, NUDT8, NUFIP1, NUP107, NUP133, NUP188, OAS1, OAS3, OAZ1, OBI1, ODAD3, OFD1, OGFRL1, ORC1, ORC2, ORC3, ORMDL3, OSBP, OSBPL11, OSGEP, OSMR, OTUD4, OXNAD1,
OXSR1, PABPC1, PACSIN3, PAH, PAK2, PAN3-AS1, PAQR4, PARL, PARP1, PARP4, PBK, PCDHB13, PCGF6, PCM1, PCMT1, PCNX1, PCYOX1, PDCD1, PDCL, PDE3B, PDE4A, PDHA1, PDIA5, PDLIM1, PDS5B,
PDXP, PEBP1, PEF1, PEG3, PEMT, PEPD, PER1, PER2, PEX14, PEX6, PFDN5, PFKFB2, PGAM5, PGBD4, PGS1, PHAX, PHETA1, PHF20, PHF7, PHF8, PHKA1, PHKB, PHLDA3, PHYHIPL, PIAS4,
PIGC, PIGG, PIGK, PIGL, PIGQ, PIGT, PIGV, PIK3IP1, PIK3R1, PIKFYVE, PIP4K2C, PISD, PKD2, PKM, PKMYT1, PKN2, PLCB3, PLCXD1, PLEKHA5, PLEKHF2, PLEKHH3, PLEKHM2, PLIN2, PLLP, PLPPR1,
PLS1, PML, PMM2, PMVK, PNKD, PNLIPRP2, PNPO, PNRC2, PODXL2, POGLUT3, POLD4, POLE4, POLI, POLK, POLQ, POLR1F, POLR2C, POLR2D, POLR2F, POLR2K, POLR3A, POLR3C, POLR3E, POLR3F, POLR3K,
POM121C, POMT1, POP7, POT1, PPCDC, PPFIA1, PPME1, PPP1R12A, PPP1R9A, PPP2R5B, PPP3CC, PPP5C, PPP6R2, PRECSIT, PRIM1, PRKAB1, PRKAR1A, PRKDC, PRKRIP1, PRKY, PRMT6, PRPF18, PRPF39, PRPF4, PRPF6,
PRPF8, PRPS2, PRTG, PSMA6, PSMC1, PSMD12, PSMD13, PSMD14, PSMD4, PSMD8, PSME2, PSMG3, PSPH, PTCD1, PTMS, PTOV1, PTPN21, PTPRG, PTRH2, PUM3, PUS3, PWWP2A, PXDC1, PXK, QTRT2,
R3HCC1, R3HDM4, RAB11FIP2, RAB11FIP3, RAB14, RAB17, RAB21, RAB24, RAB29, RAB2A, RAB33B, RABAC1, RABGAP1L, RABL3, RAC1, RAD1, RAD23B, RAD51C, RAF1, RAI1, RANBP1, RANBP3, RANBP6, RANBP9, RAP1A,
RAPGEF3, RAPGEF5, RARA, RARS1, RARS2, RASA2, RASSF2, RASSF7, RAVER1, RB1, RBBP4, RBBP6, RBBP8, RBBP9, RBL2, RBM18, RBM19, RBM22, RBM26-AS1, RBM27, RBM34, RBM48, RBM6, RCAN3, RCAN3AS,
RCC1L, RCC2, RCE1, RDX, RECQL, RECQL4, REXO2, RFC2, RFC3, RFC4, RGN, RGS19, RHOBTB1, RHOT2, RIC1, RIC8B, RILPL2, RMND1, RNF126, RNF141, RNF144A, RNF207, RNF216P1, RNF31, RNF34,
RNF39, ROMO1, RP9P, RPF2, RPL18A, RPL19, RPL28, RPL32P3, RPL35, RPL35A, RPL39, RPN2, RPP14, RPS14, RPS15, RPS16, RPS17, RPS21, RPS26, RPS6, RPS6KB1, RPS6KC1, RPS9, RRAGA, RRM2,
RSAD1, RSBN1L, RSRC1, RSRC2, RUVBL1, RUVBL2, RWDD3, RWDD4, RXRA, S100A10, SAAL1, SACK1D, SAMD10, SARAF, SARNP, SARS1, SBDS, SCAMP4, SCAMP5, SCARB1, SCFD1, SCFD2, SCML1, SCN8A, SCNM1,
SCRN3, SDC1, SDCCAG8, SDHB, SDHC, SEC16A, SEC22A, SEC23IP, SEC61A1, SEC62, SEC63, SELENOF, SEM1, SENP5, SEPTIN8, SERINC5, SETD1B, SETD6, SETX, SF3A3, SF3B5, SFI1, SFPQ, SFSWAP, SFXN1,
SGPL1, SGPP1, SGSH, SGSM3, SH3BP1, SH3GLB1, SH3TC2, SHARPIN, SHPRH, SIK2, SIPA1L3, SIRT4, SIX1, SKA1, SLC12A2-DT, SLC12A4, SLC12A7, SLC13A5, SLC25A11, SLC25A12, SLC25A16, SLC25A17, SLC25A20, SLC25A33, SLC25A38,
SLC25A39, SLC25A48, SLC25A5-AS1, SLC26A1, SLC26A11, SLC27A2, SLC2A8, SLC30A5, SLC30A6, SLC30A7, SLC35E3, SLC38A10, SLC38A4, SLC38A7, SLC39A11, SLC3A2, SLC44A1, SLC48A1, SLC4A2, SLC60A2, SLC66A1, SLC67A2, SLC6A11, SLC75A1, SLC7A11,
SLC7A5P2, SLC7A6, SLC9A2, SLC9A5, SLC9A7, SLC9A8, SLF1, SLU7, SMAD3, SMAD4, SMAD5, SMAP2, SMARCAD1, SMARCD1, SMG7, SMG8, SMOC1, SMOX, SMPD4, SNAPC5, SNHG11, SNORA17A, SNORD32A, SNRNP48, SNURF,
SNX10, SNX13, SNX14, SNX15, SNX2, SNX24, SNX27, SNX3, SNX9, SOAT1, SOAT2, SORD, SOWAHD, SOX9, SP5, SPAG16, SPAG8, SPATA13, SPATA17, SPEF1, SPEF2, SPIRE2, SPPL3, SPR, SPRED2,
SPRYD4, SRBD1, SREBF1, SREK1, SREK1IP1, SRFBP1, SRGAP1, SRP72, SRPRA, SRR, SRRD, SRSF11, SRSF2, SRSF3, SRSF5, SS18L1, SSBP1, SSC4D, SSR1, SSRP1, ST20, ST3GAL5, ST6GALNAC6, STAM, STARD10,
STAT6, STAU1, STK11, STK36, STK38L, STK39, STRN3, STUB1, STX12, STX8, STXBP2, STXBP3, SUCLA2, SUCLG2, SUDS3, SUGT1P3, SUMO1, SUMO2, SUMO3, SUPT3H, SUPT6H, SURF2, SUSD2, SYDE1, SYDE2,
SYS1-DBNDD2, TAB1, TACO1, TAF13, TAF15, TAF5, TAF6L, TAF9B, TAPBPL, TARBP2, TARS3, TATDN1, TATDN2, TBC1D12, TBC1D31, TBCCD1, TBCEL, TBX2, TBXAS1, TCEA1, TCEA3, TCEANC, TCERG1, TCTN1, TDP1,
TEAD1, TECPR1, TEF, TERC, TERT, TESC, TESMIN, TET2, TEX261, TEX264, TFAM, TFDP1, TFE3, TFF3, TGIF2, THAP1, THAP12, THAP3, THOC1, THUMPD1, TIMM10B, TIMM44, TINAGL1, TIPARP, TIPRL,
TIRAP, TJP1, TKFC, TLCD3A, TLE3, TM2D2, TM2D3, TM7SF2, TM7SF3, TMBIM1, TMED8, TMED9, TMEM120B, TMEM127, TMEM132A, TMEM135, TMEM143, TMEM14C, TMEM167B, TMEM170A, TMEM185A, TMEM192, TMEM201, TMEM231, TMEM33,
TMEM37, TMEM42, TMEM45A, TMEM50A, TMEM53, TMEM69, TMEM79, TMEM87A, TMEM9, TMPO, TMTC4, TNFAIP1, TNFRSF10A, TNFRSF10D, TNFRSF11A, TNFRSF19, TNFRSF1A, TNS3, TOMM20, TOMM20L, TOMM6, TOMM7, TONSL, TOR1B, TOR3A,
TP53, TPD52L1, TPK1, TPP2, TPR, TPRA1, TRA2A, TRABD, TRAF4, TRAF7, TRAK2, TRAM2, TRAPPC11, TRAPPC2L, TRAPPC3, TRAPPC8, TRIAP1, TRIM4, TRIM52, TRIP4, TRMT1, TRMT10B, TRMT44, TRMT61A, TRPT1,
TSC1, TSEN15, TSHZ2, TSKU, TSLIG3C, TSPAN6, TTC1, TTC21A, TTC28-AS1, TTC31, TTC8, TTC9C, TTF1, TTLL4, TTPAL, TUBE1, TUBGCP3, TUT4, TUT7, TWF1, TXNDC12, TXNDC17, TXNL1, TXNRD2, TYMP,
TYW3, UBA2, UBAC2-AS1, UBE2A, UBE2V2, UBE2Z, UBE3A, UBE3D, UBE4A, UBL7, UBR2, UBXN7, UFD1, UFL1, UFSP1, UPF2, UQCRFS1, URB1, URGCP-MRPS24, UROS, USP1, USP11, USP15, USP19, USP3,
USP30, USP34, USP46, USP48, USP53, USP8, UTP15, UTP25, UTP4, UTP6, VAMP2, VASP, VCPKMT, VDAC3, VGLL4, VMA12, VMA22, VPS13B, VPS25, VPS37A, VPS4B, VPS53, VPS8, VRK1, VTI1B,
VTRNA1-3, VWA8, WARS2, WASHC2A, WASHC2C, WASHC5, WDFY1, WDFY2, WDR13, WDR27, WDR35, WDR45, WDR5B, WDR77, WDR82, WNT9B, WSB1, WTAP, WWC1, XKR9, XPO4, YAE1, YME1L1, YTHDC2, YY1,
ZBED11, ZBED5, ZBTB10, ZBTB17, ZC3H13, ZC3H7B, ZC3HAV1L, ZCCHC7, ZCCHC8, ZDHHC16, ZDHHC17, ZDHHC21, ZDHHC6, ZDHHC9, ZFP14, ZFP41, ZFP62, ZFP64, ZFX, ZFYVE26, ZFYVE9, ZIM2, ZKSCAN1, ZKSCAN2, ZKSCAN3,
ZKSCAN5, ZMAT3, ZMAT5, ZNF101, ZNF112, ZNF121, ZNF16, ZNF169, ZNF174, ZNF18, ZNF205, ZNF227, ZNF234, ZNF235, ZNF24, ZNF26, ZNF264, ZNF271P, ZNF32, ZNF324B, ZNF326, ZNF333, ZNF34, ZNF354A, ZNF367,
ZNF382, ZNF395, ZNF398, ZNF414, ZNF432, ZNF461, ZNF468, ZNF480, ZNF484, ZNF501, ZNF511, ZNF517, ZNF525, ZNF526, ZNF529, ZNF530, ZNF543, ZNF549, ZNF571, ZNF580, ZNF589, ZNF593, ZNF596, ZNF599, ZNF607,
ZNF616, ZNF621, ZNF622, ZNF627, ZNF628, ZNF629, ZNF644, ZNF652, ZNF653, ZNF664, ZNF668, ZNF669, ZNF672, ZNF684, ZNF687, ZNF703, ZNF707, ZNF740, ZNF766, ZNF767P, ZNF77, ZNF771, ZNF773, ZNF780A, ZNF786,
ZNF813, ZNF816, ZNF816-ZNF321P, ZNF845, ZNF860, ZNF862, ZNF878, ZNRF2, ZPR1, ZRSR2, ZSCAN16, ZSCAN2, ZSCAN21, ZSCAN9, ZSWIM1, ZW10, ZWILCH
